Gene set: MP:0004892 increased adiponectin level
Species: Mus musculus
Database: Enrichr library MGI Mammalian Phenotype 2017
Set type: genes associated with a phenotype

Genes (24):
- Adipoq (adiponectin, C1Q and collagen domain containing)
- Adipor2 (adiponectin receptor 2)
- Akr1b10 (aldo-keto reductase family 1, member B10)
- Akt1 (Akt serine/threonine kinase 1)
- Dok1 (docking protein 1)
- Brd2 (bromodomain containing 2)
- CCL13
- Cdh13 (cadherin 13)
- Cideb (cell death-inducing DNA fragmentation factor, alpha subunit-like effector B)
- Ghr (growth hormone receptor)
- Ikbke (inhibitor of kappaB kinase epsilon)
- Lmna (lamin A)
- Lrp6 (low density lipoprotein receptor-related protein 6)
- Mark3 (MAP/microtubule affinity regulating kinase 3)
- Ncor2 (nuclear receptor co-repressor 2)
- Pde3b (phosphodiesterase 3B, cGMP-inhibited)
- Pparg (peroxisome proliferator activated receptor gamma)
- Prxl2a (peroxiredoxin like 2A)
- Rln3 (relaxin 3)
- Sertad2 (SERTA domain containing 2)
- Sik3 (SIK family kinase 3)
- Tlr4 (toll-like receptor 4)
- Tnks (tankyrase, TRF1-interacting ankyrin-related ADP-ribose polymerase)
- Zeb1 (zinc finger E-box binding homeobox 1)
